# ectoderm

Organism: Homo sapiens
Source: Harmonizome dataset TISSUES Text-mining Tissue Protein Expression Evidence Scores
Set type: tissue
Association: protein-tissue associations from automated text-mining of biomedical literature
Measurement: association by text-mining

The outer of the three germ layers of the embryo (the other two being mesoderm and endoderm). Ectoderm gives rise to epidermis and neural tissue. (BRENDA Tissue and Enzyme Source Ontology, BTO_0000315)

Genes (2337):
AMELX, AMELY, SHH, BMP4, OTX2, AMBN, FGF8, MMP20, MNX1, NOG, ENAM, NES, CHRD, PAX6, MSX1, FGF1, SOX3, PAX3, SOX2, NOTCH1, SIX3, SOX1, FGF4, MSX2, OTX1,
KLK4, FGF3, FGF10, PAX2, GBX2, DSPP, AMTN, WNT1, EN1, GFAP, TUFT1, WNT6, ODAM, ATOH1, FOXD3, FOXG1, CDH2, BMP2, WNT3A, HOXB1, NANOG, DLX5, EYA1, EN2, PITX2,
SOX10, ZIC3, FOXE3, OLIG2, FOXI1, EMX2, DLX3, ZIC1, FN1, ISL1, TGFB1, WNT7A, ZP2, SIX1, NEUROD1, LMX1A, FGFR1, NEUROG1, FGF2, WNT8B, FGFR2, PTCH1, ENO2, HES5, HESX1,
DES, GLI3, MYO7A, GLI1, LEF1, VSX2, NKX2-2, ZIC2, EMX1, SOX17, SOX9, BMP7, CDH1, HMX3, SYP, NCAM1, PAX9, DLL1, ALPP, CDC42SE2, MMP25, CALCA, ALPL, ALPG, CDC42SE1,
TNC, CALB2, PAX7, FOXD4L1, MYOD1, GMNN, B3GAT1, FST, HEBP1, FGF17, WNT5A, TFAP2A, EYA2, HOXA2, LHX2, DLX1, DKK1, FEZF1, POU4F3, FRZB, GJB2, FUT4, ASCL1, KRT14, CYP26A1,
WNT11, WNT2B, GATA2, FGFR3, NGF, TBX2, FEZF2, FOXRED1, MYF5, SIX4, PCDH11Y, GRP, HOXB9, CALB1, IRX6, LMX1B, FOXI2, PCDH11X, PCNA, FOXD4, FZD1, SHISA2, FOXB1, IRX3, LHX6,
EOMES, JAG2, OLIG1, JAG1, GATA4, TECTB, NUMB, NTF3, PROX1, GLB1, PDGFRA, KLF4, HNF4A, HOXB4, RIPPLY3, OTOL1, KLF10, CD44, TBX1, SMAD2, MECOM, PRTG, NKX2-1, LHX3, DLX6,
SHROOM3, TBX6, OTOG, PAX8, CDX4, OTP, SIX6, TP53, TCOF1, HOXA1, NECTIN1, FOXA2, BARX1, OLFM1, ELAPOR2, LRIG3, FOXP2, GLI2, SPRY1, NOTCH2, WNT3, SOX6, PAX1, LEFTY1, ACVR1B,
SMAD5, FGF5, MAP2, BDNF, WNT7B, NEUROG2, PTCH2, ODAPH, NTN1, NOTCH2NLA, SMO, ELF5, DAW1, FGFR4, TMEM198, AXIN2, FZD10, DBX2, GJA1, ALDH1A2, BMP5, EPHA4, NTF4, SMAD4, RBFOX3,
SFRP2, GRHL3, FAM20C, GRAMD1A, TH, POU3F2, TBX3, PCDH8, GSX2, VAX1, FGF9, POU5F1, CYP26C1, IGF1, SDC2, SPRY2, MYO15A, DBX1, FOXC1, SOX8, BMP8B, SPRY3, FOXJ1, HOXD13, NPS,
PRICKLE2, VANGL2, HMX2, TGFB2, MYO6, NOTCH3, DACT1, SPRY4, PCSK6, CRABP1, CELSR1, EPHB3, ZCCHC8, FAM3B, SFRP1, LFNG, SFRP5, ALX4, SCUBE1, CTNNB1, NOTCH4, AFP, FAM20A, PITX1, FZD8,
ADAM28, RUNX2, GATA6, WNT9A, TBR1, SP6, SEMA3A, OTOP1, LHX1, GPC4, C2orf80, PTP4A2, HOXA3, CER1, IHH, PCDH19, OLIG3, CDH4, NKX6-2, NID1, VAX2, NEO1, FOXM1, DNAH8, NODAL,
ETV4, TSLIG2, PROM1, FOXH1, FZD9, LEFTY2, CDH7, GRHL2, HES6, GBX1, HOXD1, SMARCB1, AMER2, MITF, CRIPTO, GJB6, RELN, EGFR, POU4F1, CDH11, BMPR1A, PARD3, SMAD6, MET, SPP1,
IRX1, MAB21L1, HAND2, MARCKSL1, LAMB2, ZIC5, ASPM, TFAP2C, FGF11, DLX4, TAL1, CDH19, CYP26B1, SOX11, WNT10B, EPHA7, ZEB2, WNT2, DUSP6, DACH1, BGLAP, NGFR, FABP7, AFDN, SCUBE2,
DDX54, KRT8, MDK, NEFM, PHOX2A, LRP6, PCDH15, CDC42, GNGT2, ESPN, AMBRA1, MAP1B, DACT2, TBX5, NKX2-6, JUN, ACP3, DCHS1, GATA3, FZD7, LRRN1, TJP1, SELENOH, FGF20, HNF1B,
KCTD15, SOSTDC1, ALDH1A3, INSM1, GSX1, MAB21L2, SEMA3F, HOXA9, PERP, SIM1, CALM3, LGR5, CALM2, RTL9, CALM1, DNTT, HOXB2, SDC1, SOX13, DKK2, ENOX1, DSP, CNNM4, ARFGEF2, HMX1,
EFNB1, MEIS2, COCH, ALX1, ADAMTS20, CDX2, PCDH10, PTHLH, PAFAH1B1, S100G, LINGO3, TAC1, INS, PTF1A, H3-3B, H3-3A, SP5, EDARADD, TLE4, HSPB8, ATP6V1B2, BMPER, STAT3, POU5F1B, QNG1,
SPTSSB, ELMOD3, KCNA5, SIM2, GPSM2, CDH20, WDR72, POU4F2, QRICH1, ERICH1, HOXD4, H3-7, GAP43, DCX, LAMC1, CTBP2, PCDH7, DICER1, POU3F3, PRDM7, PCDH9, UTF1, MAFB, FOXF2, CCDC50,
SOX21, SCG5, CD34, IRX4, CHD3, MEX3B, ANKRD6, POU3F4, HHLA1, TMIE, NUAK2, CASP3, KRT17, ACHE, LINC01551, WDR7, ID3, CHGA, RFX7, CHD7, DTX4, HRAS, PRELID2, KRT12, RDH10,
MSRB3, RARS1, ARHGEF11, BGN, TGFB3, SCUBE3, ANK1, DMBX1, FOXC2, RBM27, TRIM15, TRIM10, PCDH18, WNT9B, CIBAR1, FAT4, HOXC13, LRRTM1, ITGA6, BARHL2, LGALS4, DHRS3, PARD6A, TUBG1, BMP3,
PLXNB3, CLDN7, TMTC1, PRMT2, HOXB5, VEGFA, SPARC, CDX1, NKX2-8, SGPL1, CLDN1, IDH1, RSPO2, CRABP2, FLRT2, PCDH1, TRIM26, RFX2, SALL1, POMC, BPTF, IBSP, ETS1, EPHA3, ARHGAP6,
GDF11, WNT8A, PAX5, HOXC8, ELSPBP1, ODAD4, MEIS3, ELAVL3, ARHGAP17, NEUROD4, DONSON, NPAT, DAAM1, NDEL1, DACH2, BMPR2, NR6A1, TYR, IGF1R, ESRRB, GDNF, OTOR, EPHB2, CA6, PVALB,
LRCH4, TAF1L, EIF4A3, TUBA1A, RECK, VCAN, NRP2, WDR43, HOXD12, SMAD7, DNM2, IKBKG, SMURF1, SST, IRX2, ALX3, MAP3K4, VIP, AP1B1, ARL13B, SALL4, BCHE, REL, HOXA13, EBF1,
FURIN, PLS1, SMARCA4, RBPJ, INA, RBM4B, RBP1, TCEA3, LAMP1, TFAP2B, FGF19, CNBP, HOMEZ, FHOD3, CHAT, GPSM3, DCC, LRP2, ZSCAN4, CNOT12, OSR2, SALL3, ELAVL2, TRIM33, MEIS1,
WNT10A, FLRT3, LYPD6, NRBP1, CA2, SEMA5A, SLC39A12, IRF6, GDF3, HSD11B2, DVL2, RGMB, AHNAK, LBX1, RARB, KIAA1549, WNT16, GPR139, PRICKLE1, NEUROG3, SLC4A4, CCNG1, ADAM23, BMPR1B, TNRC6B,
COL2A1, DNAAF1, EVL, MAF, ISM1, DHCR24, SLC1A3, CAPRIN2, MYF6, APAF1, EDAR, CDH6, ELAPOR1, SIX2, RSRC2, LIN7C, GSC, TTR, ADCYAP1, REPS1, CD99, SLC24A4, AKT1, MTNR1A, KDM2B,
GATA5, ZDHHC13, EYA4, EFNA2, ABCG2, PRKAR1A, WBP11, DAZL, MCPH1, CMC4, CTNND2, JUP, GLIS2, KRT19, AQP5, AVEN, CLCN7, NDE1, TRAF4, ID2, BMP1, ZIC4, LRRTM4, SEMA3D, SRY,
KITLG, SLC18A3, MIR183, BARX2, CCND1, NAPA, FZD6, TGIF2, MGAM, HGF, LMO1, MAPK8, MYCL, SOX15, PHGDH, THY1, ACVR1, CDK5RAP2, MYC, TBX4, NEUROD2, HOXB8, RAC3, TAL2, PYGO2,
AXIN1, ISL2, MIR96, SNW1, ZCCHC12, CNTN2, CLMP, RAC1, RDX, LGR6, PTEN, NOVA1, NFE2L3, FGF16, CDK4, BCL11B, GPC5, LCN1, CPAP, COL11A1, ZNF239, ZNF233, DECR1, MMP2, SOX5,
ELAVL4, BSPRY, RUNX1, PROM2, SEMA4C, VPS52, ATP6V1E1, HOXD8, IQGAP2, PTN, NF1, LAMA5, MYOG, LDB3, PCDH17, NNAT, NUP50P1, SP7, EFNA5, CACNG4, HOXB3, SACK1H, ID1, NR2F1, GAD1,
ZEB1, MYCN, XPO7, HMG20B, MGP, FOS, VCL, NRP1, COL5A1, ARHGAP12, CTNNA1, ADAM10, ALB, FOXJ2, CRYGS, SCN8A, GRXCR1, KLHL31, DBH, CRIM1, WDR1, HAPLN1, NUP50, DMRTA2, FTH1,
LINGO2, RBP2, GDF6, MBP, GALC, ROBO1, CHRNA1, KCTD13, CFTR, PALS1, PLXNB2, FOXJ3, MARCKS, RGMA, CNTF, NUMBL, EPHA8, FOXB2, PPA1, TAF1, FLRT1, ELAVL1, TFAP2E, ADAM22, WNT5B,
MSC, EED, PCSK5, NEFH, NR3C1, HOXB13, ANO8, NUAK1, SDF4, RHOB, LRP5, CELSR2, CEBPZ, DPPA3, TLX3, FBLN7, ISM2, CITED2, VGLL1, DOC2A, MCM8, KRT5, PITX3, SMARCA2, FAM20B,
ID4, NFIC, CXCL12, CNMD, SP8, VGLL4, MESP2, SPRR2D, KCTD10, FGF7, ZMIZ1, FGF14, TSC2, HAND1, PKDCC, CD9, TENT5A, TWIST2, GLUL, KDM8, REST, CDKN1C, C1S, TULP3, MAPK8IP2,
PLXNB1, LLGL1, TF, TEAD1, RICTOR, ZNF664, PAX4, ITGA5, LHX5, ZNF84, PRDM4, NPY, SKI, CHRDL1, CRYAA, RET, SRSF10, HSF2, SCRIB, PTPRS, FOXF1, TAF3, CDH23, ITGB6, KDM7A,
DPP7, HEY1, PCSK7, FTL, CELF3, SLC4A2, SCGB1A1, SPON2, KIF3A, VSX1, GFI1, OSCAR, DVL1, TGFBR2, KHDC3L, ETS2, SNAI2, RTP1, FOXQ1, WNT4, MAG, MYH15, PINX1, NKX3-2, ARHGEF18,
MIB1, LRRTM3, PAXIP1, BCL2, GAD2, CUBN, GAS1, PBXIP1, CHRNA10, ZFP42, SNIP1, COL5A3, DCN, IGF2, VASP, NELL2, P2RX2, NCAN, RFNG, RTN1, AMOT, AHSG, TWIST1, MPRIP, NHLH1,
FOXL1, EVX2, UNC5A, MAP4, EWSR1, AGR2, RING1, SLC12A2, CNTLN, MPHOSPH9, UNC50, INTS1, PBX1, AEBP2, PLET1, SLURP1, FZD4, ZNF74, NR2E1, NECTIN2, BAX, PLXNA4, DDX19B, HES4, USP25,
KRT15, ACE, ACTB, LIFR, TRAT1, MEPE, FZD3, EDA, HOXD9, IGF2BP1, CUX1, ADAM9, ACE2, KCNQ4, TMOD2, CA11, PTPN11, TAF6, PATJ, LMO2, HCN1, WDR5, CLASP1, EFNB2, OTOS,
ACTG1, ACVR2A, RHOA, CCND2, HSF5, LPAR6, TIMP2, EZH1, SPPL2A, HES3, ATG5, PTK7, FREM3, PLXDC2, DAG1, HOXA5, MAP2K4, PALD1, EPS15L1, COL7A1, C1R, TYRP1, KDM4D, TACC3, CLMN,
CDKN1B, LIN7A, APBB2, CTNNA2, SLC7A4, MAS1, CECR2, TLE5, SLC7A5, PTPRD, SLITRK6, CENPW, BSG, KRT7, FJX1, PTPN12, RANBP17, NID2, NET1, RAX, TRIM3, NKX6-3, MMP15, SPON1, GCAT,
FLI1, CLSTN1, GAB1, KLHL29, TPCN1, PLXNA1, NRCAM, NELL1, RPL21, PCCA, PDPN, CD177, CCK, EDN3, FERD3L, ROBO2, HOXC6, ATG12, PLXNC1, MPHOSPH10, ADRB1, NEU3, SEMA3C, DACT3, CFLAR,
SEMA3B, PTPRF, EIF2AK3, ITM2A, DPYSL4, PYY, PPP1R12A, EFNB3, NRTN, DZIP1, PLXNA2, DCT, TAMALIN, SLC2A4RG, SUFU, SULF1, ADRB3, EDNRA, SHOX2, ROBO3, EDN2, JARID2, ADCY2, DNAJB6, EDNRB,
NKX1-1, ZNF395, APLP1, ARID5B, FHL2, HOXA4, CREB1, DRAXIN, MMP10, ROCK1P1, RPGRIP1L, MTHFR, CBS, BCAN, B3GNT4, SEMA6B, ADM, RAB4A, CDH12, RAMP1, NRG1, UFD1, DSCAM, CALCB, PCSK1,
ROCK1, RGCC, ARX, NTN4, CLCF1, PENK, EVX1, GMEB1, CPEB2, GCGR, CDH9, CDON, S100A4, SDC3, ADRA1A, KIAA0586, NEU1, NFIX, PI3, PCGF1, ST6GALNAC4, EDN1, NELFB, COBL, PHEX,
MKS1, NTNG1, CASP9, ADM2, VOPP1, FUZ, EFNA4, UNC5C, NEFL, HOXB7, GRIK5, KIF1B, ANP32CP, L1CAM, DISP1, PARP1, TRAF1, TXNL1, ST8SIA4, MTR, HOXD3, IAPP, MIR214, ADRA1B, PPY,
CALCRL, CCT3, PIAS2, PHACTR4, TNFSF10, DNAJA1, RAB23, ZSCAN1, LGALS1, VANGL1, PIGP, MTRR, THBS3, HECTD1, CDKL1, GPC6, RARG, GRIK3, GFRA1, B3GNT3, RAB40AL, RAMP2, CNOT8, TMSB4X, TWSG1,
ST18, CHRM1, TJP3, EPHB1, MTHFD1, CDH8, UNCX, HOXB6, SIX5, HELT, SLC6A2, BRD2, APP, CELSR3, TAB1, MZF1, SULT1A3, GRB2, SOD2, MSN, PHOX2B, DRD4, SDHD, ADGRA2, LMCD1,
WTAP, IFT172, FOLR1, ATG7, PCGF2, PTPRZ1, SDHB, FKBP8, KCNJ6, BAG3, MKX, FOXK2, PCSK2, MCRIP2, LBX2, NFASC, B3GNT1, RBP7, SOX4, NCSTN, GPC2, HIF1A, TAGLN, FOXA1, CCNB1,
KIF1A, FREM2, PDCL3, SPEG, HDAC9, MAPK1, ERBB4, IGFBP2, RASSF1, GGA1, RXFP4, VPS11, FEV, SDHC, SEBOX, TMEM127, COPA, HHIP, METRN, LRRTM2, SLC20A2, ANXA5, AVPR2, GLYCTK, INSR,
SNAI3, GSK3B, LRATD2, HAS1, WLS, IGF2BP3, RUNX3, TLX1, FOXK1, CCL1, RAMP3, PDYN, SCG2, RIC8A, POLA1, LGALS3, GDF1, SORCS2, RAB11A, LZTS2, INSL5, SYNJ2BP, FOLR2, HDAC2, FGF12,
FRAS1, IGKV1-17, NEUROD6, THTPA, IL1A, ATF3, TSPAN3, WEE1, SPAG6, GFPT2, GRIK2, CNTFR, HNRNPF, SLC24A5, DOCK6, NSMCE2, ABCB5, CRPPA, DDX39A, SORBS3, ATP6V0D2, CDC25C, CSF1, PSAP, RFX4,
LGR4, MTHFD1L, GPHB5, RNASEH2A, DMBT1, NPFFR1, ADAM19, TRPC5, ST6GAL2, RBMS3, CLU, ENPP2, TNFRSF11B, OSTM1, TBX20, FDCSP, HES1, BIRC5, GPR161, STPG1, COQ7, HOXD10, MIR186, MTA2, CCN3,
EIF2S1, ATP1A2, GDF7, CLCN5, SULT1A4, TBX22, TRHR, CHRNB1, CHMP4B, PIAS4, STMN2, PGLS, CTNND1, FOXD2, UGCG, SMC2, HNRNPC, IFNGR1, SLC19A1, HIRA, HHAT, CTSV, CSF3R, KCNJ9, SNORD118,
GPHA2, SCIN, ADA2, SLC20A1, TMEM11, FBLN1, DFFA, MME, PPP1R15A, ZC3H6, GNA15, DBF4, SEC24B, SMARCA1, EMG1, AP2B1, NFKBIE, GNA11, ZFHX3, KDM4A, TPPP, ST8SIA2, ARL6IP1, CRIP2, TFDP3,
TGM2, RBBP4, HTATIP2, ITPK1, CTF1, NTNG2, ERBB3, NF2, COPB2, FGF22, BSX, CHMP4A, TNFRSF19, VGLL2, PRMT8, TUBA1B, DIAPH2, ZNHIT2, OMD, TCN2, TSPAN18, NPY5R, VDAC2, MEF2C, SV2C,
TARDBP, PNMT, ACAN, MCAM, PCDHB4, KRT4, FGF23, KDM6B, EP400, FOXN3, CEND1, SLC12A7, SNTG1, USF2, CAT, TBC1D30, DLK1, ITIH3, SYNM, GYS1, FAXDC2, EGR1, ECE1, CNTN6, TRIB1,
CD63, SRSF1, RBMXL1, PMEL, FOXS1, PDLIM7, TULP1, EIF6, CTBP1, BHMT2, AGK, TRAF3, TERT, SHMT1, BHMT, GCM2, ELANE, CKAP5, APH1A, NDUFA5, POSTN, TLE2, NLRP2, TBC1D32, ZNF22,
LIAS, SDHAF2, TBXT, USF1, C2CD3, LRIG1, CFC1, VDR, DHFR, RXFP3, LHX8, ZNF558, RHOV, FOXR1, ADAMTS9, POU3F1, CASP2, EGOT, NLRP10, CRB1, NPY2R, STAT2, USH1C, VIPR2, PURA,
RNPS1, DRD5, IVL, ATF1, TMEM216, AQR, ACP4, FZD2, NUP214, MYOCD, ENPP1, PLP1, CASP8, ARTN, MBTPS2, MAGI2, LHX9, OCA2, MELTF, PSENEN, GABRB1, DVL3, PLXNA3, PRELID1, LGALS7B,
NIPBL, SLC2A10, TNFRSF10A, ECT2, SCN10A, CDKN2A, DMRT3, SMC4, FRMD7, ZCCHC24, PIAS3, TPP2, YWHAB, NUCLEOLIN, DST, TGFBR1, FAM53A, OAS1, GINS4, NAP1L2, OFD1, AGR3, MED13L, EIF5A, BTBD16,
GNS, OCLN, CDKN2D, NSUN6, REEP4, DKK3, ANKRD13A, PRDM14, UNC119B, MAPT, NPAS1, MYO1D, CRB2, EXO1, FOXP4, NSUN3, NSUN4, NEDD9, NPAS3, PRKCZ, A2M, PRDM13, SEC24D, MSGN1, MDC1,
CCL15, XBP1, NOSIP, SPSB1, PIAS1, FRS3, RGS18, MPZ, SDCBP, KLK5, REEP1, SLC46A1, PTER, MRTFB, SDHA, IL1RN, IL1R1, EPHA5, UBTF, PCMT1, SV2B, TAGLN2, TAT, NSUN7, HCRT,
PTPRB, CC2D2A, MMP14, NDUFB9, DUX4L4, DUX4L9, RLN3, SERPINB6, MTSS1, MMP9, TNF, SHROOM4, EPHA2, CASP7, CLCN2, MRAP, IFT56, PRMT1, SMC1A, ACVR1C, FZD5, GPX1, RASA1, DRC5, SPATA6,
TFAP2D, PDGFC, MUC3A, RXYLT1, OPTC, SLC25A21, MLANA, MTHFS, MYH11, RNASE2, COL4A6, CGB7, IFT46, ALK, ARID3B, LMO3, CGB5, INSRR, SCRT2, TCTN2, ATAD2, PTH1R, HPSE, MYL10, IFT57,
MESP1, NTRK3, SRF, CSN3, GPC3, ZYX, PSPN, CGB3, EGR2, CGB8, SOX14, CHAF1A, PRX, FOXN1, ASPH, CASZ1, SYCN, TBX10, PROKR1, UBAP1, CELF4, KIDINS220, MMP8, RXRG, TCP10L2,
TBC1D7, SESTD1, MAP1LC3B2, ARMCX3, ELP1, DRD1, RLN1, DPH5, SNAI1, CNN1, PRR11, PRDM10, MAU2, PLXDC1, CPNE4, KMT5B, PROK1, TSLIG1, VEGFB, ZNF503, SRRM1, FLII, NR1D2, ZFPM2, EXOC6,
DDC, KERA, PRKACB, ENTPD5, TRIM11, DAZAP2, GTF2H5, PTP4A3, SEC23IP, MARK3, THSD7A, EFNA3, PTH2R, CMC2, RASSF7, TBX19, TMEM67, SHANK1, RASSF9, DAB2, CPA6, PLXND1, NPHP4, SEMA6A, CHGB,
DENND1A, NKX2-5, PMP22, TCP10L3, SLC17A5, SEC24A, DIAPH1, PRL, SEC24C, ASTL, ALCAM, TMEM100, PRSS12, SHANK2, DCXR, MICAL3, RAD54L2, HOXD11, B9D2, AJUBA, RIT2, ARVCF, MYH9, RNF2, PSAT1,
SULF2, CERK, AVP, DTX1, TRRAP, BBS7, GPC1, DTNB, PRKACA, PHC1, WFIKKN1, CCNB3, SHMT2, DAAM2, DYNC2LI1, VIPR1, FOLH1, CD320, PROK2, ATP11C, S100A2, ITGA2, MLLT11, FOXN4, ST8SIA1,
ESCO2, GNG3, UXS1, RASSF8, TPBG, ADH1A, HACL1, PRSS1, KCP, PSMD14, APOE, IDE, PTPRM, BTRC, SMC3, FAT3, DGCR6, PCOLCE2, ZBTB35, NTRK1, DSCC1, ANXA4, CD74, MIR185, COL1A1,
KIF3B, TRPM6, KIT, ADD3, SLC45A2, SF3B1, B9D1, ADH7, SLC25A32, ANXA11, TFPI, LEO1, TSPAN7, PTPRU, FMOD, RBMX, NAT1, RHOU, PTTG1, AQP6, PDE1C, VPS54, CCDC88C, AMOTL1, KIF20B,
TRIM61, NOS3, TANK, IGSF9, SEMA4F, LRIG2, MEP1B, NCK1, PARP3, TDG, ERN1, TSHB, KRTAP1-3, MEP1A, FHIT, ATP6AP2, CRKL, KIRREL2, RTF1, ENDOG, KRT1, INTU, PLCB3, TCN1, DOC2B,
SHANK3, CNTN5, PQBP1, SRPX2, LIX1, KRTAP1-1, GNAT3, IPMK, MMP21, FOLR3, ANGPTL5, TCF7, DNASE2B, HOXC5, SSX2B, KCNA2, ZFYVE27, HES7, BARHL1, PAPPA, CNGA2, FERMT1, ARHGAP19, SCN4B, ANXA1,
NOXO1, HACD1, FERMT3, IGSF8, IER5, TNIP1, CRISPLD2, DFFB, ELK3, SLC40A1, AQP3, LRRC26, SEMA6D, STC1, EPB41L4A, ZNF467, SLC25A19, PIK3CA, PPM1E, OTOA, MEN1, MKKS, RASSF10, DLL3, TGS1,
SMAD3, BAZ1B, POMT1, DDX11L8, H1-4, SLC17A6, FOXN2, RASGEF1A, CELF1, S1PR5, RCVRN, RCC2, CYCS, GABRP, FSTL1, TIMP1, NOX3, AEBP1, CBLN1, KIF5C, SLC17A7, DAND5, B3GNT7, RRS1, CFHR1,
PCNP, COL8A2, CHRNA9, EGLN3, TET2, DUX4L8, SAMD8, IRX5, PIDD1, IFT52, PRIMA1, GZMM, GNRHR, RP2, DGKH, SSTR3, PSEN1, STX17, SRC, ATP1B2, TYMS, ATP6V1A, ITGA7, INHBB, EIF4A2,
SATB2, SEMA7A, EPHB6, NKD2, ANO3, LDB2, XRCC6, EIF3A, ZBTB17, LAMA2, FOXA3, LYST, CFDP1, NSUN5, ADD2, KRT10, RNASEH1, IYD, TDO2, ATXN10, CHURC1, TRDMT1, TJP2, PJA1, SP3,
GNAO1, STAG1, RAD21, MST1, ARHGAP18, AIFM1, INVS, KLF15, ATF4, MDM2, SRPRB, BTAF1, TECTA, BAALC, CDH22, EFNA1, CNP, OLFM3, KPTN, CELF2, ATP1A4, GFRA2, SLC22A17, HPS1, FAT2,
MAPK9, RPL30, TNFSF11, ERBB2, ALDH1L1, PLA2G1B, CDH18, LORICRIN, RIC3, IZUMO1R, KAZN, ZFP36L1, PLAGL1, CA14, WDR62, ADAMTS14, STARD13, SPTBN1, USP33, KIF3C, NKD1, CACTIN, BLOC1S6, NAT2, MYH2,
URGCP, CD81, GGH, OPN4, RORA, CTR9, BHLHE23, MYH6, TIMP3, TTBK2, BCAT1, SH3GL2, NEK4, KCNK1, COL4A5, EDIL3, IL6ST, PAFAH1B2, STIP1, EPHB4, CGN, TRAF6, SDC4, KCNC4, TYK2,
STAM2, TBX15, CEP290, PELI1, ECE2, EP300, EXT2, KRT18, CD3E, ELN, KNG1, RHO, QKI, PTH, SEMA3G, NT5E, CRX, NRARP, LMNB1, SYT1, TFE3, PPM1G, STT3A, PCBD1, SERPINH1,
PDGFRB, NR2F2, MGAT4C, ADH4, PDS5B, TUB, LYAR, IFT88, WDR20, DTNA, HTR6, FADD, CITED4, WIF1, EZH2, TAOK1, RNF139, APC, SLC71A1, RHBG, TLE3, SIN3A, HDAC1, KDM6A, NUSAP1,
HOXC4, AHRR, CSN1S1, SIL1, MTHFD2, TUBB, PSMD13, CEBPG, GJA5, BMI1, ODC1, HOOK1, OLFM2, PLAU, PLA2G12A, FCGR1BP, GABARAPL2, MAX, PTPRJ, GTF2I, ITGA4, GSC2, CTSK, SETD7, SC5D,
MIR22, ATOH7, KCNE5, MSI1, RSPO3, MTOR, KCNC1, HOMER3, TXN2, CNTNAP1, QRSL1, SSR1, PRKG1, BLOC1S2, PRDM1, LGI4, CDH15, NOP56, GRIK1, SLC15A1, CDH13, SRRM2, HSBP1, GRIA1, UPK3A,
NOP2, TRH, STMN3, NMI, IER2, DDX11, BHLHE22, KCNJ10, GADD45B, CLIP1, KIFAP3, PRKDC, PSIP1, SLC26A4, KCNJ2, CTRL, STAT1, GADD45G, KIF7, PDGFB, RXRA, VGLL3, RAC2, SPAST, ELF2,
CARM1, PDE3B, PRC1, HOXA6, FICD, NAP1L4, NAP1L1, MYL1, GUCY2D, COL14A1, MYH4, PRDM5, GPI, JAK3, NR1D1, PDCD11, DNMT3B, CNIH2, CTSA, SLC30A1, AKAP12, SUN1, CCN2, NUCKS1, PCDH12,
CORIN, EBF2, MYL12A, SLC24A1, SEC23A, H1-3, ELK1, TMSB10, UBE2I, PACS1, PTGDS, CHRM5, TCF7L2, TCF4, MAGOH, CHRFAM7A, DOCK4, LTBP2, SEM1, SSBP2, MED13, CKAP2, PTPN3, KIF11, LUM,
FBLN2, ATP11A, PRKCA, CNN2, PCOLCE, LAMP2, ADAM12, VAV1, CAST, ARL3, MBNL2, ARHGAP1, SALL2, SEMA4D, RFX1, IARS1, NRF1, OSR1, PNN, NCKAP1, CDKN1A, OPRD1, SNAP25, CCL2, THBS4,
SLC2A11, MXD1, MANEAL, FYN, LMO4, SCG3, DLX2, MAP3K7, SNORA29, ARHGAP35, RAB34, MYL3, FBXO2, NSUN2, SMAD9, SNHG12, DLG5, SCGB3A2, RS1, HNRNPA3, CORO1C, SLC4A7, HNRNPU, MAGOHB, DIO3,
CYBA, ITIH4, MECP2, PEMT, TES, KDM5C, CDH10, GRIA3, HSPA4, RB1, GADD45A, ZKSCAN7, METTL13, SYN1, REG3G, C1QA, P2RX3, JAK2, ABO, PTBP3, CTRC, NAA50, CA13, UCP2, ARL2,
CLDN4, S100B, CBX3, IP6K2, SCX, MT1M, MEGF6, FGF6, H1-2, BRD1, LAP3, AQP2, GET4, PDE3A, AZU1, PPM1A, PKHD1, TSR1, TEAD2, BCL2L1, FBN2, SP1, CARD17P, GPR85, HAT1,
DDIT3, RERE, KIR2DL3, CAV1, SPDEF, CMKLR1, FTO, UXT, PER2, FBLN5, FEZ1, POLR1D, ASRGL1, MAT2A, MMP13, CHST15, H4C3, H4C2, H4C1, H4C6, H4C5, H4C4, H4C12, H4C11, H4C9,
H4C8, H4C15, H4C14, CDKN2C, WHRN, EPCAM, H4C13, ETFA, H4C16, PCLAF, YAP1, BANF1
